Organism: Homo sapiens
Source: Harmonizome dataset Pathway Commons Protein-Protein Interactions
Set type: interacting protein
Association: protein-protein associations from low-throughput or high-throughput protein-protein interaction data
Measurement: association by data aggregation

Genes (102):
- ABHD10 (abhydrolase domain containing 10, depalmitoylase)
- AIFM1 (apoptosis inducing factor mitochondria associated 1)
- ALDOA (aldolase, fructose-bisphosphate A)
- ALYREF (Aly/REF export factor)
- ANXA2 (annexin A2)
- ANXA5 (annexin A5)
- BTF3 (basic transcription factor 3)
- CALM1 (calmodulin 1)
- CALR (calreticulin)
- CCT5 (chaperonin containing TCP1 subunit 5)
- CFL1 (cofilin 1)
- CLU (clusterin)
- CMBL (carboxymethylenebutenolidase homolog)
- CPS1 (carbamoyl-phosphate synthase 1)
- CTSD (cathepsin D)
- EEF1B2 (eukaryotic translation elongation factor 1 beta 2)
- EIF2S2 (eukaryotic translation initiation factor 2 subunit beta)
- EIF4A1 (eukaryotic translation initiation factor 4A1)
- ELAVL1 (ELAV like RNA binding protein 1)
- ENO1 (enolase 1)
- ERO1A (endoplasmic reticulum oxidoreductase 1 alpha)
- ERP29 (endoplasmic reticulum protein 29)
- FKBP10 (FKBP prolyl isomerase 10)
- GANAB (glucosidase II alpha subunit)
- GLB1 (galactosidase beta 1)
- H2AX (H2A.X variant histone)
- H4C6 (H4 clustered histone 6)
- HEXA (hexosaminidase subunit alpha)
- HIBCH (3-hydroxyisobutyryl-CoA hydrolase)
- HNF1A (HNF1 homeobox A)
- HNF4A (hepatocyte nuclear factor 4 alpha)
- HNRNPA1 (heterogeneous nuclear ribonucleoprotein A1)
- HNRNPA2B1 (heterogeneous nuclear ribonucleoprotein A2/B1)
- HNRNPAB (heterogeneous nuclear ribonucleoprotein A/B)
- HNRNPC (heterogeneous nuclear ribonucleoprotein C)
- HNRNPD (heterogeneous nuclear ribonucleoprotein D)
- HNRNPDL (heterogeneous nuclear ribonucleoprotein D like)
- HNRNPH3 (heterogeneous nuclear ribonucleoprotein H3)
- HNRNPR (heterogeneous nuclear ribonucleoprotein R)
- HSD17B10 (hydroxysteroid 17-beta dehydrogenase 10)
- HSP90AA1 (heat shock protein 90 alpha family class A member 1)
- HSP90B1 (heat shock protein 90 beta family member 1)
- HSPA1B (heat shock protein family A (Hsp70) member 1B)
- HSPA1L (heat shock protein family A (Hsp70) member 1 like)
- HSPA9 (heat shock protein family A (Hsp70) member 9)
- HYOU1 (hypoxia up-regulated 1)
- ILF2 (interleukin enhancer binding factor 2)
- LDHB (lactate dehydrogenase B)
- LGALS3BP (galectin 3 binding protein)
- LMNA (lamin A/C)
- MATR3 (matrin 3)
- MSI2 (musashi RNA binding protein 2)
- MSN (moesin)
- NACA (nascent polypeptide associated complex subunit alpha)
- NAXE (NAD(P)HX epimerase)
- NONO (non-POU domain containing octamer binding)
- ONECUT1 (one cut homeobox 1)
- P3H1 (prolyl 3-hydroxylase 1)
- P4HA2 (prolyl 4-hydroxylase subunit alpha 2)
- P4HB (prolyl 4-hydroxylase subunit beta)
- PABPC1 (poly(A) binding protein cytoplasmic 1)
- PARP1 (poly(ADP-ribose) polymerase 1)
- PCBP2 (poly(rC) binding protein 2)
- PDCD6 (programmed cell death 6)
- PDIA4 (protein disulfide isomerase family A member 4)
- PDIA6 (protein disulfide isomerase family A member 6)
- PEF1 (penta-EF-hand domain containing 1)
- PGK1 (phosphoglycerate kinase 1)
- PKM (pyruvate kinase M1/2)
- PLOD1 (procollagen-lysine,2-oxoglutarate 5-dioxygenase 1)
- POFUT1 (protein O-fucosyltransferase 1)
- PPIA (peptidylprolyl isomerase A)
- PRDX3 (peroxiredoxin 3)
- PRDX4 (peroxiredoxin 4)
- PRDX6 (peroxiredoxin 6)
- PRKCSH (PRKCSH beta subunit of glucosidase II)
- PSMB3 (proteasome 20S subunit beta 3)
- PSMB4 (proteasome 20S subunit beta 4)
- PTGES2 (prostaglandin E synthase 2)
- RAB11B (RAB11B, member RAS oncogene family)
- RMDN1 (regulator of microtubule dynamics 1)
- RPLP2 (ribosomal protein lateral stalk subunit P2)
- RPN2 (ribophorin II)
- RPS10 (ribosomal protein S10)
- S100A4 (S100 calcium binding protein A4)
- SLC25A6 (solute carrier family 25 member 6)
- SOD2 (superoxide dismutase 2)
- SSBP1 (single stranded DNA binding protein 1)
- SUMF2 (sulfatase modifying factor 2)
- SYNCRIP (synaptotagmin binding cytoplasmic RNA interacting protein)
- TAGLN2 (transgelin 2)
- TKT (transketolase)
- TOR1A (torsin family 1 member A)
- TOR1B (torsin family 1 member B)
- TRAP1 (TNF receptor associated protein 1)
- TXNDC5 (thioredoxin domain containing 5)
- VAT1 (vesicle amine transport 1)
- VPS35 (VPS35 retromer complex component)
- YWHAB (tyrosine 3-monooxygenase/tryptophan 5-monooxygenase activation protein beta)
- YWHAE (tyrosine 3-monooxygenase/tryptophan 5-monooxygenase activation protein epsilon)
- YWHAZ (tyrosine 3-monooxygenase/tryptophan 5-monooxygenase activation protein zeta)
- ZDHHC17 (zDHHC palmitoyltransferase 17)

Gene set: TXNDC12
thioredoxin domain containing 12 (endoplasmic reticulum). This gene encodes a member of the thioredoxin superfamily. Members of this family are characterized by a conserved active motif called the thioredoxin fold that catalyzes disulfide bond formation and isomerization. This protein localizes to the endoplasmic reticulum and has a single atypical active motif. The encoded protein is mainly involved in catalyzing native disulfide bond formation and displays activity similar to protein-disulfide isomerases. This protein may play a role in defense against endoplasmic reticulum stress. Alternate splicing results in both coding and non-coding variants. [provided by RefSeq, Mar 2012] (NCBI Entrez Gene Database, 51060)
Link: http://www.ncbi.nlm.nih.gov/gene/51060
